GOMF_AMINO_ACID_TRANSAMINASE_ACTIVITY
Homo sapiens, MSigDB 2026.2.Hs, GO molecular function

amino acid transaminase activity

Exact source: GO:0140385

Members (17):
BCAT1, GOT1, GFPT2, GOT1L1, KYAT3, GFPT1, KYAT1, GOT2, MGAT4A, TAT, AGXT2, GPT, GPT2, CISD1, BCAT2, AGXT, AADAT
